NONHSAG026779
Homo sapiens, miEAA, NPInter mature

microRNAs (7):
hsa-miR-6893-3p, hsa-miR-28-3p, hsa-miR-3139, hsa-miR-1224-3p, hsa-miR-205-5p, hsa-miR-708-3p, hsa-miR-185-3p
